Organism: Gallus gallus
Source: miRDB v6.0
Method: targets predicted by MirTarget, scored from 50 to 100; a score above 80 is most likely real

Predicted targets, score 80 to 90 (91):
ABAT, ADAM23, AOX2, AP2B1, CACNB4, CADM2, CHN1, CPEB4, EMC7, ESR1, FBXO30, FGF20, FGFBP3, FNDC1, GAN, GPHN, GPR135, GRID1, HMP19, HNRNPA2B1, HOMER1, HOOK3, IFFO2, ITPR2, KDM2B,
LRIG1, LRRC7, MBP, MRS2, MSMB, MTMR6, MTSS1, MYRIP, NAV3, NCAM2, NDST1, NFAT5, OGT, PABIR1, PARD3B, PARD6G, PCF11, PDE8B, PDK3, PDXK, PDXP, PEX11G, PIK3C2A, PPM1E, PPP3R1,
PRKCI, PRL, PRRX1, PSEN2, PSME4, PTPN12, RAB11FIP2, RAB30, RAB35, RECK, REV1, RGS9, RIMS4, RNF19A, SCOC, SEC23A, SET, SEZ6L, SH3BP5, SH3KBP1, SLC16A9, SLC25A19, SNX4, SPAST, SPECC1,
SPG21, SPIN1L, STAG2, TBC1D4, TBX15, TCF7L2, TMEM163, TMEM170A, TMEM178B, TMEM237, TMEM63A, UBA2, UBE2G1, VIPR1, WDR82, ZFYVE26

Predicted targets, score 90 to 100 (54):
- ATF7IP (activating transcription factor 7 interacting protein)
- B3GALT2 (beta-1,3-galactosyltransferase 2)
- BMP2K (BMP2 inducible kinase)
- BNC2 (basonuclin 2)
- BRPF3 (bromodomain and PHD finger containing 3)
- C2orf69 (C2orf69 homolog)
- CAPN5 (calpain 5)
- CLVS2 (clavesin 2)
- DARS (aspartyl-tRNA synthetase)
- DNAAF9 (dynein axonemal assembly factor 9)
- EVI2A (ecotropic viral integration site 2A)
- EZR (ezrin)
- FAM171A1 (family with sequence similarity 171, member A1)
- FAM91A1 (family with sequence similarity 91 member A1)
- FARP1 (FERM, ARH/RhoGEF and pleckstrin domain protein 1)
- FOXK1 (forkhead box K1)
- FOXO1 (forkhead box O1)
- GDNF (glial cell derived neurotrophic factor)
- GRIA1 (glutamate ionotropic receptor AMPA type subunit 1)
- GRID2 (glutamate ionotropic receptor delta type subunit 2)
- JMJD1C (jumonji domain containing 1C)
- KCTD5 (potassium channel tetramerization domain containing 5)
- KRAS (KRAS proto-oncogene, GTPase)
- LCOR (ligand dependent nuclear receptor corepressor)
- LOC427973 (claudin-8)
- MBNL1 (muscleblind like splicing regulator 1)
- MEOX2 (mesenchyme homeobox 2)
- MKX (mohawk homeobox)
- MSN (moesin)
- MYO7B (myosin VIIB)
- NEXMIF (neurite extension and migration factor)
- NOVA1 (NOVA alternative splicing regulator 1)
- PCASP2 (paracaspase 2)
- PLCB4 (phospholipase C beta 4)
- PLPPR4 (phospholipid phosphatase related 4)
- PPP4R3A (protein phosphatase 4 regulatory subunit 3A)
- SDC2 (syndecan 2)
- SDCCAG8 (serologically defined colon cancer antigen 8)
- SIN3A (SIN3 transcription regulator family member A)
- SLC1A1 (solute carrier family 1 member 1)
- SLC2A1 (solute carrier family 2 member 1)
- SLITRK1 (SLIT and NTRK like family member 1)
- SOX5 (SRY-box 5)
- SPIN1 (spindlin 1)
- TMEM98 (transmembrane protein 98)
- TPM1 (tropomyosin 1)
- TTC4 (tetratricopeptide repeat domain 4)
- TTPAL (alpha tocopherol transfer protein like)
- USP47 (ubiquitin specific peptidase 47)
- VAT1L (vesicle amine transport 1 like)
- XKR4 (XK related 4)
- ZEB1 (zinc finger E-box binding homeobox 1)
- ZFP36L1 (ZFP36 like 1 zinc finger CCCH-type)
- ZHX2 (zinc fingers and homeoboxes 2)

Transcript models since retired from RefSeq, score 80 or more (44):
XM_003641695, XM_004936566, XM_004936887, XM_004936892, XM_004938345, XM_004944560, XM_004946370, XM_015272640, XM_015272641, XM_015274333, XM_015274336, XM_015274341, XM_015275461, XM_015277531, XM_015277532, XM_015277863, XM_015278261, XM_015278819, XM_015280203, XM_015281305, XM_015282319, XM_015282413, XM_015283162, XM_015284324, XM_015284454,
XM_015284730, XM_015287964, XM_015288100, XM_015288544, XM_015289010, XM_015289359, XM_015290204, XM_015290218, XM_015290225, XM_015291089, XM_015291090, XM_015291091, XM_015291092, XM_015291093, XM_015291781, XM_015293116, XM_015293465, XM_015293756, XM_419869

microRNA: gga-miR-96-5p
